Organism: Homo sapiens
Source: Harmonizome dataset HMDB Metabolites of Enzymes
Set type: metabolite
Association: protein-metabolite associations by manual literature curation
Measurement: association by literature curation

Genes (44):
- ATP10A (ATPase phospholipid transporting 10A (putative))
- ATP10B (ATPase phospholipid transporting 10B (putative))
- ATP10D (ATPase phospholipid transporting 10D (putative))
- ATP11A (ATPase phospholipid transporting 11A)
- ATP11B (ATPase phospholipid transporting 11B (putative))
- ATP11C (ATPase phospholipid transporting 11C (ATP11C blood group))
- ATP8A1 (ATPase phospholipid transporting 8A1)
- ATP8A2 (ATPase phospholipid transporting 8A2)
- ATP8B1 (ATPase phospholipid transporting 8B1)
- ATP8B2 (ATPase phospholipid transporting 8B2)
- ATP8B3 (ATPase phospholipid transporting 8B3)
- ATP8B4 (ATPase phospholipid transporting 8B4 (putative))
- ATP9A (ATPase phospholipid transporting 9A)
- CEPT1 (choline/ethanolamine phosphotransferase 1)
- CHPT1 (choline phosphotransferase 1)
- LCAT (lecithin-cholesterol acyltransferase)
- LPCAT1 (lysophosphatidylcholine acyltransferase 1)
- LPCAT2 (lysophosphatidylcholine acyltransferase 2)
- LPCAT3 (lysophosphatidylcholine acyltransferase 3)
- LRAT (lecithin retinol acyltransferase)
- PCTP (phosphatidylcholine transfer protein)
- PLA2G10 (phospholipase A2 group X)
- PLA2G12A (phospholipase A2 group XIIA)
- PLA2G1B (phospholipase A2 group IB)
- PLA2G2A (phospholipase A2 group IIA)
- PLA2G2C (phospholipase A2 group IIC)
- PLA2G2D (phospholipase A2 group IID)
- PLA2G2E (phospholipase A2 group IIE)
- PLA2G2F (phospholipase A2 group IIF)
- PLA2G3 (phospholipase A2 group III)
- PLA2G4A (phospholipase A2 group IVA)
- PLA2G5 (phospholipase A2 group V)
- PLD1 (phospholipase D1)
- PLD2 (phospholipase D2)
- PLD3 (phospholipase D family member 3)
- PLD4 (phospholipase D family member 4)
- PLSCR1 (phospholipid scramblase 1)
- PLSCR2 (phospholipid scramblase 2)
- PLSCR3 (phospholipid scramblase 3)
- PLSCR4 (phospholipid scramblase 4)
- PLSCR5 (phospholipid scramblase family member 5)
- PLTP (phospholipid transfer protein)
- SGMS1 (sphingomyelin synthase 1)
- SGMS2 (sphingomyelin synthase 2)

Gene set: PC(o-24:0/18:3(9Z,12Z,15Z))
Link: http://www.hmdb.ca/metabolites/HMDB13459
